Gene set: T cell receptor complex
Species: Homo sapiens
Database: Harmonizome dataset GO Cellular Component Annotations 2025
Description: A protein complex that contains a disulfide-linked heterodimer of T cell receptor (TCR) chains, which are members of the immunoglobulin superfamily, and mediates antigen recognition, ultimately resulting in T cell activation. The TCR heterodimer is associated with the CD3 complex, which consists of the nonpolymorphic polypeptides gamma, delta, epsilon, zeta, and, in some cases, eta (an RNA splice variant of zeta) or Fc epsilon chains. (Gene Ontology, GO_0042101)
Link: http://amigo.geneontology.org/amigo/term/GO:0042101
Set type: cellular component
Association: gene-cellular component associations from curated gene annotations
Measurement: association by literature curation

Genes (16):
CD6, SYK, CD247, CD4, CD8B, CD8A, CEACAM1, ZAP70, TRAT1, TRA, THRB, CD3D, TARP, CD3E, NCOR2, ALCAM
